CEN complex
Homo sapiens, Harmonizome dataset CORUM Protein Complexes

Link: http://mips.helmholtz-muenchen.de/genre/proj/corum/complexdetails.html?id=929
Set type: protein complex
Association: protein-protein complex associations from curated complexes
Measurement: association by literature curation

Genes (37):
- SHCBP1 (SHC binding and spindle associated 1)
- PLPPR3 (phospholipid phosphatase related 3)
- COBLL1 (cordon-bleu WH2 repeat protein like 1)
- SMARCA5 (SNF2 related chromatin remodeling ATPase 5)
- CENPB (centromere protein B)
- RNF2 (ring finger protein 2)
- CUL4A (cullin 4A)
- SUPT16H (SPT16 homolog, facilitates chromatin remodeling subunit)
- CENPI (centromere protein I)
- WDR11 (WD repeat domain 11)
- CENPU (centromere protein U)
- CENPA (centromere protein A)
- ZFP91 (ZFP91 zinc finger protein, atypical E3 ubiquitin ligase)
- DDB1 (damage specific DNA binding protein 1)
- CENPC (centromere protein C)
- CENPO (centromere protein O)
- HSPA8 (heat shock protein family A (Hsp70) member 8)
- CENPM (centromere protein M)
- NUP93 (nucleoporin 93)
- CENPK (centromere protein K)
- CENPL (centromere protein L)
- SSRP1 (structure specific recognition protein 1)
- RACGAP1 (Rac GTPase activating protein 1)
- WTAP (WT1 associated protein)
- RING1 (ring finger protein 1)
- CBX3 (chromobox 3)
- VIRMA (vir like m6A methyltransferase associated)
- SRRT (serrate, RNA effector molecule)
- HSPA5 (heat shock protein family A (Hsp70) member 5)
- CBX8 (chromobox 8)
- CENPH (centromere protein H)
- FBL (fibrillarin rRNA 2'-O-methyltransferase)
- RSF1 (remodeling and spacing factor 1)
- KIF23 (kinesin family member 23)
- ZC3H13 (zinc finger CCCH-type containing 13)
- DHX38 (DEAH-box helicase 38)
- BMI1 (BMI1 proto-oncogene, polycomb ring finger)
